Organism: Homo sapiens
Source: Enrichr library huMAP
Set type: proteins that physically interact with the named protein or belong to its complex
Resource: http://proteincomplexes.org/

Genes (16):
DHX9, RBM25, SMU1, SRRM1, SRSF5, IK, DHX15, HNRNPM, TCERG1, PUF60, KHDRBS1, DDX5, SRRT, SNRPD2, DDX17, PRPF6

Set: RCC2
